Organism: Homo sapiens
Source: miEAA, GO Annotations indirect mature

microRNAs (52):
- hsa-let-7b-5p
- hsa-let-7c-5p
- hsa-miR-106b-3p
- hsa-miR-1185-5p
- hsa-miR-1233-5p
- hsa-miR-148a-3p
- hsa-miR-155-5p
- hsa-miR-15b-5p
- hsa-miR-16-5p
- hsa-miR-18a-3p
- hsa-miR-190a-3p
- hsa-miR-204-5p
- hsa-miR-211-5p
- hsa-miR-221-3p
- hsa-miR-3183
- hsa-miR-3187-3p
- hsa-miR-3679-5p
- hsa-miR-425-5p
- hsa-miR-4287
- hsa-miR-4435
- hsa-miR-4453
- hsa-miR-4469
- hsa-miR-4529-5p
- hsa-miR-4538
- hsa-miR-4685-3p
- hsa-miR-4701-5p
- hsa-miR-4723-3p
- hsa-miR-4757-5p
- hsa-miR-484
- hsa-miR-485-5p
- hsa-miR-488-3p
- hsa-miR-548s
- hsa-miR-588
- hsa-miR-6125
- hsa-miR-6134
- hsa-miR-615-3p
- hsa-miR-665
- hsa-miR-6744-3p
- hsa-miR-6768-3p
- hsa-miR-6769b-3p
- hsa-miR-6778-5p
- hsa-miR-6832-3p
- hsa-miR-6845-3p
- hsa-miR-6867-3p
- hsa-miR-6884-5p
- hsa-miR-6894-5p
- hsa-miR-7110-3p
- hsa-miR-7113-3p
- hsa-miR-7162-3p
- hsa-miR-7854-3p
- hsa-miR-877-3p
- hsa-miR-92b-3p

microRNA set: translation reinitiation (GO:0002188)
